ACC1
Saccharomyces cerevisiae, YeastEnrichr library PPI Hubs BioGRID 2018

Set type: interaction partners of the named gene

Genes (90):
- QNS1 (glutamine-dependent NAD(+) synthetase)
- ORC1 (origin recognition complex subunit 1)
- SGF29 (Sgf29p)
- HSP82 (Hsp90 family chaperone HSP82)
- UTP5 (Utp5p)
- DMC1 (recombinase DMC1)
- RLP7 (Rlp7p)
- LSP1 (lipid-binding protein LSP1)
- CCT5 (chaperonin-containing T-complex subunit CCT5)
- PTK1 (putative serine/threonine protein kinase PTK1)
- PRE1 (proteasome core particle subunit beta 4)
- PEX13 (peroxin PEX13)
- YJL070C (metallo-dependent hydrolase superfamily protein)
- TMA46 (translation machinery-associated protein TMA46)
- URA5 (orotate phosphoribosyltransferase URA5)
- PTC3 (type 2C protein phosphatase PTC3)
- UBP8 (ubiquitin-specific protease UBP8)
- TOM1 (E3 ubiquitin-protein ligase TOM1)
- SSB2 (Hsp70 family ATPase SSB2)
- SKS1 (putative serine/threonine protein kinase SKS1)
- VAC8 (protein anchor VAC8)
- AIM4 (Aim4p)
- VID27 (Vid27p)
- COQ9 (ubiquinone biosynthesis protein COQ9)
- PRE9 (proteasome core particle subunit alpha 3)
- PTC7 (type 2C protein phosphatase PTC7)
- HHT2 (histone H3)
- RPN8 (proteasome regulatory particle lid subunit RPN8)
- OSH6 (oxysterol-binding protein OSH6)
- ESP1 (separase)
- GIS2 (mRNA-binding translational activator GIS2)
- VAC14 (Vac14p)
- YPK1 (serine/threonine protein kinase YPK1)
- SET4 (Set4p)
- SCP160 (Scp160p)
- SIT4 (type 2A-related serine/threonine-protein phosphatase SIT4)
- MLP1 (Mlp1p)
- CYK3 (Cyk3p)
- TMA108 (Tma108p)
- ACC1 (acetyl-CoA carboxylase ACC1)
- NAB3 (Nab3p)
- PSA1 (mannose-1-phosphate guanylyltransferase)
- UBC
- DHH1 (DExD/H-box ATP-dependent RNA helicase DHH1)
- NAB2 (mRNA-binding protein NAB2)
- URN1 (Urn1p)
- HHF1 (histone H4)
- HSE1 (ESCRT-0 subunit protein HSE1)
- HFA1 (acetyl-CoA carboxylase HFA1)
- RIB1 (GTP cyclohydrolase II)
- ECM29 (Ecm29p)
- MET7 (tetrahydrofolate synthase)
- RPC40 (DNA-directed RNA polymerase core subunit RPC40)
- PMP1 (proteolipid ATPase)
- RPL16A (60S ribosomal protein uL13 RPL16A)
- TAF9 (chromatin modification protein)
- ARO7 (chorismate mutase ARO7)
- BOI1 (Boi1p)
- MYO5 (myosin 5)
- CSE4 (centromeric DNA-binding histone H3-like protein CSE4)
- ISW1 (chromatin-remodeling ATPase ISW1)
- YTA7 (chromatin segregase YTA7)
- SUP35 (translation termination factor GTPase eRF3)
- MAE1 (malate dehydrogenase (oxaloacetate-decarboxylating))
- APL5 (Apl5p)
- NRD1 (Nrd1 complex RNA-binding subunit)
- RPD3 (histone deacetylase RPD3)
- HHF2 (histone H4)
- DSN1 (MIND complex subunit DSN1)
- SBP1 (Sbp1p)
- UBP3 (mRNA-binding ubiquitin-specific protease UBP3)
- SAM50 (SAM complex subunit SAM50)
- GTR1 (Rag GTPase GTR1)
- THI6 (bifunctional hydroxyethylthiazole kinase/thiamine-phosphate diphosphorylase)
- SRO9 (Sro9p)
- BRR2 (ATP-dependent RNA helicase BRR2)
- HHT1 (histone H3)
- HSP104 (chaperone ATPase HSP104)
- DED1 (DEAD-box ATP-dependent RNA helicase DED1)
- BZZ1 (Bzz1p)
- PUF3 (mRNA-binding protein PUF3)
- BRE5 (Bre5p)
- BBC1 (Bbc1p)
- SHS1 (septin SHS1)
- SNP1 (U1 snRNP complex subunit SNP1)
- YKU80 (ATP-dependent DNA helicase YKU80)
- MRPL22 (mitochondrial 54S ribosomal protein uL22m MRPL22)
- RVB1 (RuvB family ATP-dependent DNA helicase pontin)
- RVB2 (RuvB family ATP-dependent DNA helicase reptin)
- SVF1 (Svf1p)
